GO term: ATP binding
Species: Mus musculus
Database: Gene Ontology annotations
Description: Binding to ATP, adenosine 5'-triphosphate, a universally important coenzyme and enzyme regulator.
Identifier: GO:0005524
Synonyms: Mg-ATP binding; MgATP binding
Parent terms: is a adenyl ribonucleotide binding; is a purine ribonucleoside triphosphate binding; is a anion binding
Aspect: molecular function
Evidence codes: IBA biological aspect of ancestor; IC inferred by curator; IDA direct assay; IEA electronic annotation; IMP mutant phenotype; ISO sequence orthology; ISS sequence or structural similarity; NAS non-traceable author statement; TAS traceable author statement

Genes annotated directly (77):
- Mast2 (microtubule associated serine/threonine kinase 2): enables, IDA PMID:8246979; IEA
- Ruvbl1 (RuvB-like AAA ATPase 1): enables, IDA PMID:17636026; IEA
- Srpk2 (serine/arginine-rich protein specific kinase 2): enables, IDA PMID:9446799; IEA; ISO
- Ndufa13 (NADH:ubiquinone oxidoreductase subunit A13): enables, TAS PMID:10924506
- Rad51 (RAD51 recombinase): enables, IEA; ISO PMID:16428451
- Naip5 (NLR family, apoptosis inhibitory protein 5): enables, IDA PMID:29182158; ISS; ISO
- Sik2 (salt inducible kinase 2): enables, IDA PMID:12624099; IEA; ISO
- Pgk2 (phosphoglycerate kinase 2): enables, ISS; IBA
- Tnk1 (tyrosine kinase, non-receptor, 1): enables, IMP PMID:12789265; IEA; ISO
- Irak3 (interleukin-1 receptor-associated kinase 3): enables, IDA PMID:12054681; IEA; ISO
- Mink1 (misshapen-like kinase 1 (zebrafish)): enables, IDA PMID:10708748; IEA
- Papola (poly (A) polymerase alpha): enables, ISS
- Twf2 (twinfilin actin binding protein 2): enables, IEA; ISO; ISO PMID:10406962
- Ube4b (ubiquitination factor E4B): enables, IDA PMID:23509263
- Zap70 (zeta-chain (TCR) associated protein kinase): enables, IDA PMID:8798454; IEA
- Ksr1 (kinase suppressor of ras 1): enables, IMP PMID:21441104; IEA; ISO
- Rps6ka5 (ribosomal protein S6 kinase A5): enables, IDA PMID:12628924; IEA; ISO
- Guk1 (guanylate kinase 1): enables, IDA PMID:12036965
- Itm2b (integral membrane protein 2B): enables, IDA PMID:10679242
- Lig4 (ligase IV, DNA, ATP-dependent): enables, IDA PMID:15194694; IEA; IBA
- Srpk1 (serine/arginine-rich protein specific kinase 1): enables, IDA PMID:9446799; IEA; ISO
- Trpm4 (transient receptor potential cation channel, subfamily M, member 4): enables, IDA PMID:29211714
- Pim1 (Pim1, proto-oncogene, serine/threonine kinase): enables, IDA PMID:1825810; IEA; ISO
- Dapk2 (death-associated protein kinase 2): enables, IEA; ISO; ISS PMID:10376525
- Abcg8 (ATP binding cassette subfamily G member 8): contributes to, ISO | enables, IEA
- Nlk (nemo like kinase): enables, IDA PMID:9448268; IEA
- Ppp5c (protein phosphatase 5, catalytic subunit): enables, IEA; ISO PMID:23184943
- Dapk1 (death associated protein kinase 1): enables, IDA PMID:11485996; IEA; ISO
- Fkbp4 (FK506 binding protein 4): enables, IDA PMID:8341706
- Msh6 (mutS homolog 6): contributes to, IEA; ISO | enables, IEA
- Sik1 (salt inducible kinase 1): enables, IDA PMID:15177563; IEA; ISO
- Ddx25 (DEAD box helicase 25): enables, IDA PMID:10608860; IEA
- Hsp90ab1 (heat shock protein 90 alpha (cytosolic), class B member 1): enables, IEA; IBA; ISO
- Atp5f1a (ATP synthase F1 subunit alpha): enables, IMP PMID:7916601; IEA; IBA; ISO
- Map4k4 (mitogen-activated protein kinase kinase kinase kinase 4): enables, IDA PMID:9135144; IEA; ISO
- Ppip5k1 (diphosphoinositol pentakisphosphate kinase 1): enables, ISS
- Dyrk3 (dual-specificity tyrosine phosphorylation regulated kinase 3): enables, IDA PMID:12356771; IEA; ISO
- Myo9b (myosin IXb): enables, IEA; ISO; IBA
- Ruvbl2 (RuvB-like AAA ATPase 2): enables, IDA PMID:17636026; IEA
- Kif14 (kinesin family member 14): enables, IDA PMID:24949858; IEA
- Chordc1 (cysteine and histidine rich domain containing 1): enables, IDA PMID:23184943
- Sars2 (seryl-aminoacyl-tRNA synthetase 2): enables, IEA; ISS PMID:10764807
- Csk (c-src tyrosine kinase): enables, TAS PMID:12612075; IEA
- Abcg5 (ATP binding cassette subfamily G member 5): contributes to, IEA; ISO | enables, IEA
- Map4k1 (mitogen-activated protein kinase kinase kinase kinase 1): enables, IDA PMID:9003777; IEA; ISO
- Prkag1 (protein kinase, AMP-activated, gamma 1 non-catalytic subunit): enables, ISS; ISO; IEA
- Abl1 (Abl proto-oncogene 1, non-receptor tyrosine kinase): enables, IDA PMID:9109492; IEA; ISO
- Syk (spleen tyrosine kinase): enables, IDA PMID:8798454; IEA
- Abcc8 (ATP-binding cassette, sub-family C member 8): enables, IDA (occurs in plasma membrane; directly negatively regulates inward rectifier potassium channel activity) PMID:7502040; IEA
- Cnnm2 (cyclin M2): enables, IDA PMID:24706765
- Myo1c (myosin IC): enables, NAS PMID:15976448; IEA
- Mlkl (mixed lineage kinase domain-like): enables, IDA PMID:24012422; IEA; ISO
- Map3k20 (mitogen-activated protein kinase kinase kinase 20): enables, IDA PMID:11042189; IEA; ISO
- Ryr1 (ryanodine receptor 1, skeletal muscle): enables, ISS
- Haspin (histone H3 associated protein kinase): enables, IDA PMID:10358056; IEA; ISO
- Pgk1 (phosphoglycerate kinase 1): enables, ISS; IBA; ISO
- Abcb6 (ATP-binding cassette, sub-family B member 6): enables, IEA; ISO; ISS
- Clpx (caseinolytic mitochondrial matrix peptidase chaperone subunit): enables, IDA PMID:10347188; IEA; IBA
- P2ry1 (purinergic receptor P2Y, G-protein coupled 1): enables, ISS; IBA; ISO; IEA
- Swap70 (SWA-70 protein): enables, IDA PMID:9642267
- P2rx7 (purinergic receptor P2X, ligand-gated ion channel, 7): enables, IMP PMID:12677010; IEA; ISO
- Kcnj11 (potassium inwardly rectifying channel, subfamily J, member 11): enables, IDA PMID:12860923
- Srr (serine racemase): enables, IDA PMID:17293453; IBA; ISO; IEA
- Abcb10 (ATP-binding cassette, sub-family B member 10): enables, IDA PMID:26053025; IEA
- Mknk2 (MAP kinase-interacting serine/threonine kinase 2): enables, IDA PMID:9155017; IEA; ISO
- Myh14 (myosin, heavy polypeptide 14): enables, IDA PMID:15845534; IEA
- Vcp (valosin containing protein): enables, IDA PMID:12847084; IMP PMID:15740751; IEA; ISO
- Prkacb (protein kinase, cAMP dependent, catalytic, beta): enables, IDA PMID:9368018; IEA; ISO
- Acot12 (acyl-CoA thioesterase 12): enables, IDA PMID:12545200
- Bckdk (branched chain ketoacid dehydrogenase kinase): enables, ISS; ISO; IEA
- Mknk1 (MAP kinase-interacting serine/threonine kinase 1): enables, IDA PMID:9155017; IEA; ISO
- Rad54l2 (RAD54 like 2 (S. cerevisiae)): enables, IDA PMID:12058073; IEA
- Pink1 (PTEN induced putative kinase 1): enables, IDA PMID:14607334; IEA; ISO
- Dapk3 (death-associated protein kinase 3): enables, IDA PMID:9488481; IEA; ISO
- Msh2 (mutS homolog 2): contributes to, IEA; ISO | enables, IEA
- Prkaca (protein kinase, cAMP dependent, catalytic, alpha): enables, IMP PMID:15692043; IDA PMID:1862342; IEA
- Itm2c (integral membrane protein 2C): enables, IDA PMID:10679242

Genes annotated directly: enables, IEA (838):
1810024B03Rik, 4921509C19Rik, Aak1, Aars2, Aarsd1, Aatk, Abca12, Abca13, Abca14, Abca15, Abca16, Abca17, Abca3, Abca4, Abca5, Abca6, Abca7, Abca8a, Abca8b, Abca9, Abcb11, Abcb4, Abcb5, Abcb7, Abcc1,
Abcc10, Abcc12, Abcc2, Abcc3, Abcc4, Abcc5, Abcc9, Abcg2, Abcg3, Abcg4, Abl2, Acaca, Acacb, Acvr2a, Acvr2b, Adck1, Afg1l, Afg2a, Afg2b, Afg3l1, Afg3l2, Ak1, Ak2, Ak3, Ak4,
Ak5, Ak7, Ak8, Ak9, Aldh18a1, Alk, Alpk1, Alpk2, Alpk3, Amhr2, Ankk1, Araf, Arhgap33os, Ascc3, Ass1, Atad1, Atad2, Atad2b, Atad5, Atp10a, Atp10b, Atp11a, Atp11b, Atp11c, Atp12a,
Atp13a1, Atp13a2, Atp13a3, Atp13a4, Atp13a5, Atp1a3, Atp1a4, Atp2a3, Atp2b1, Atp2b3, Atp2b4, Atp2c2, Atp4a, Atp6v1a, Atp6v1b1, Atp6v1b2, Atp8a1, Atp8a2, Atp8b1, Atp8b2, Atp8b3, Atp8b4, Atp8b5, Atp9a, Atp9b,
Atrx, Aurka, Aurkb, Aurkc, Axl, Bbs10, Bbs12, Bcs1l, Blk, Bmp2k, Bmpr2, Bmx, Braf, Brip1, Brsk1, Btaf1, Btk, Bub1, Bub1b, Camk1, Camk1d, Camk1g, Camk2a, Camk2b, Camk2d,
Camk2g, Camk4, Camkk1, Camkk2, Camkv, Carns1, Cars2, Cask, Cct2, Cct3, Cct4, Cct5, Cct6a, Cct6b, Cct7, Cct8, Cct8l1, Cdc7, Cdk1, Cdk10, Cdk12, Cdk13, Cdk14, Cdk15, Cdk16,
Cdk17, Cdk18, Cdk19, Cdk2, Cdk20, Cdk4, Cdk5, Cdk7, Cdk8, Cdk9, Cdkl1, Cdkl2, Cdkl3, Cdkl4, Cenpe, Cerkl, Cftr, Chd1, Chd1l, Chd2, Chd3, Chd4, Chd5, Chd6, Chd7,
Chd9, Chek1, Chek2, Chtf18, Chuk, Ciita, Cit, Clk1, Clk2, Clk3, Clk4, Clp1, Clpb, Cmpk1, Coasy, Csf1r, Csnk1d, Csnk1e, Csnk1g1, Csnk1g2, Csnk1g3, Csnk2a1, Csnk2a2, D1Pas1, Dalrd3,
Dars1, Dars2, Dcakd, Dclk1, Dclk2, Dclk3, Ddr1, Ddr2, Ddx1, Ddx10, Ddx11, Ddx17, Ddx18, Ddx19a, Ddx19b, Ddx20, Ddx21, Ddx23, Ddx24, Ddx27, Ddx28, Ddx31, Ddx39a, Ddx39b, Ddx3x,
Ddx3y, Ddx4, Ddx41, Ddx42, Ddx43, Ddx46, Ddx47, Ddx49, Ddx5, Ddx50, Ddx51, Ddx52, Ddx54, Ddx55, Ddx56, Ddx59, Ddx6, Ddx60, Dguok, Dhx15, Dhx16, Dhx29, Dhx30, Dhx33, Dhx34,
Dhx35, Dhx37, Dhx38, Dhx40, Dhx57, Dhx58, Dhx8, Dicer1, Dnah1, Dnah10, Dnah11, Dnah12, Dnah14, Dnah17, Dnah2, Dnah3, Dnah5, Dnah6, Dnah7a, Dnah7b, Dnah7c, Dnah8, Dnah9, Dnaja1, Dnaja2,
Dnaja3, Dnaja4, Dnhd1, Drc11, Drc11l, Dstyk, Dync1h1, Dync2h1, Dyrk1a, Dyrk1b, Dyrk4, Ears2, Eef2k, Egfr, Eif2ak1, Eif2ak2, Eif2ak3, Eif2ak4, Eif4a1, Eif4a2, Ep400, Epha1, Epha2, Epha3, Epha4,
Epha5, Epha6, Epha7, Epha8, Ephb1, Ephb2, Ephb3, Ephb4, Eprs1, Erbb2, Erbb3, Erbb4, Ercc2, Ercc3, Ercc6l, Ercc6l2, Fancm, Fars2, Farsa, Farsb, Fbh1, Fcsk, Fer, Fes, Fgfr1,
Fgfr2, Fgfr3, Fgfr4, Fgr, Fign, Fignl1, Fignl2, Flt3, Flt4, Fpgs, Frk, Fyn, Gak, Galk2, Gars1, Gart, Get3, Gm17949, Gm4922, Gm5157, Gm5890, Gm6176, Gm6882, Gm7168, Gm7356,
Gm7358, Gmps, Grk1, Grk2, Grk3, Grk4, Grk5, Grk6, Gsk3a, Gucy2c, Gucy2d, Gucy2e, Gucy2f, Gucy2g, Hars2, Hck, Hells, Helq, Helz, Hfm1, Hipk1, Hipk2, Hipk3, Hipk4, Hk3,
Hkdc1, Hltf, Hspa13, Hspa14, Hspa1l, Hspa2, Hspa4, Hspa9, Hspd1, Hspe1, Hspe1-rs1, Hsph1, Hunk, Hyou1, Iars1, Iars2, Ifih1, Igf1r, Ikbke, Ino80, Insrr, Ippk, Irak1, Irak2, Irak4,
Itk, Itpk1, Jak1, Jak2, Jak3, Kalrn, Katna1, Katnal1, Katnal2, Kdr, Kif11, Kif12, Kif13a, Kif13b, Kif15, Kif16b, Kif17, Kif18a, Kif18b, Kif19a, Kif19b, Kif1a, Kif1b, Kif1c, Kif20a,
Kif20b, Kif21a, Kif21b, Kif22, Kif23, Kif24, Kif26a, Kif26b, Kif27, Kif28, Kif2a, Kif2b, Kif2c, Kif3a, Kif3b, Kif3c, Kif4, Kif5a, Kif5b, Kif5c, Kif6, Kif7, Kif9, Kifc1, Kifc2,
Kifc3, Kifc5b, Kit, Ksr2, Lars1, Lars2, Lck, Lig1, Lig3, Limk1, Limk2, Lmtk2, Lmtk3, Lonp2, Lrrk1, Lrrk2, Ltk, Lyn, Mak, Map2k3, Map2k4, Map2k6, Map3k1, Map3k10, Map3k12,
Map3k13, Map3k14, Map3k15, Map3k19, Map3k2, Map3k21, Map3k3, Map3k4, Map3k8, Map3k9, Mapk15, Mapk4, Mapk6, Mapk8, Mapkapk2, Mapkapk3, Mapkapk5, Mark3, Mark4, Mars1, Mars2, Mast3, Mast4, Mastl, Matk,
Mccc1, Mcm2, Mcm3, Mcm4, Mcm5, Mcm6, Mcm7, Mcm8, Mcm9, Mcmdc2, Mdn1, Melk, Mertk, Met, Mkks, Mlh1, Mlh3, Mok, Mos, Msh3, Msh4, Msh5, Mst1r, Mthfd1, Musk,
Myh1, Myh11, Myh13, Myh15, Myh2, Myh3, Myh4, Myh7b, Mylk, Mylk2, Mylk3, Mylk4, Myo10, Myo15a, Myo15b, Myo16, Myo18b, Myo19, Myo1a, Myo1d, Myo1e, Myo1f, Myo1g, Myo1h, Myo3a,
Myo3b, Myo5b, Myo5c, Myo6, Myo7b, Myo9a, Nadsyn1, Nars1, Nars2, Nat10, Nav3, Nek1, Nek10, Nek2, Nek3, Nek4, Nek5, Nek7, Nek8, Nek9, Nlrp2, Nme7, Npr1, Npr2, Nrbp2,
Nrk, Nsf, Ntrk1, Ntrk2, Ntrk3, Nuak1, Nubp1, Nubp2, Nubpl, Obscn, Orc1, P2rx6, Pak1, Pak2, Pak3, Pak4, Pak5, Pak6, Pan3, Pank1, Pank2, Pank4, Papss1, Papss2, Pars2,
Pask, Pbk, Pcca, Pcx, Pdgfra, Pdgfrb, Pdik1l, Pdpk1, Pfkfb2, Pfkfb3, Pfkfb4, Pik3r4, Pikfyve, Pim2, Pim3, Pkdcc, Pkmyt1, Pkn1, Pkn2, Pkn3, Plk2, Plk3, Plk4, Plk5, Pms1,
Pms2, Pnck, Polq, Pomk, Prkca, Prkcb, Prkcd, Prkce, Prkcg, Prkch, Prkci, Prkcq, Prkcz, Prkd1, Prkd2, Prkd3, Prkg1, Prkg2, Prkx, Prpf4b, Pskh1, Psmc1, Psmc2, Psmc3, Psmc4,
Psmc5, Psmc6, Ptk2, Ptk2b, Ptk6, Pxk, Qars1, Rad51b, Rad51c, Rad51d, Rad54b, Rad54l, Rars2, Rbks, Recql, Recql4, Recql5, Ret, Rfc1, Rfc2, Rfc4, Rfc5, Rigi, Rimkla, Rimklb,
Riok1, Riok2, Riok3, Ripk1, Ripk2, Ripk3, Ripk4, Rnasel, Rngtt, Rock1, Rock2, Ror2, Ros1, Rps6ka1, Rps6ka2, Rps6ka3, Rps6ka6, Rps6kc1, Rps6kl1, Rskr, Runx1, Runx2, Runx3, Sars1, Sbk1,
Sbk2, Sbk3, Scyl1, Scyl2, Scyl3, Sephs1, Sephs2, Sgk1, Sgk2, Sgk3, Shprh, Skic2, Slc22a5, Slk, Smarca1, Smarca2, Smarca4, Smarcad1, Smarcal1, Smc1a, Smc1b, Smc2, Smc3, Smc4, Smchd1,
Smok1, Smok2a, Smok2b, Smok3a, Smok3b, Smok3c, Snrnp200, Spast, Speg, Spg7, Spo11, Src, Srcap, Srms, Srpk3, Stard9, Stk10, Stk16, Stk24, Stk25, Stk31, Stk32a, Stk32b, Stk32c, Stk33,
Stk35, Stk36, Stk39, Stk40, Stkld1, Strada, Stradb, Styk1, Sucla2, Suclg2, Supv3l1, Syn1, Syn2, Taok1, Taok3, Tars2, Tars3, Tbk1, Tcp1, Tdrd12, Tdrd9, Tec, Tek, Tesk1, Tesk2,
Tex14, Tgfbr2, Tie1, Tk1, Tk2, Tkfc, Tnik, Tnk2, Tnni3k, Top2b, Tor1a, Tor1b, Tor2a, Tor3a, Tor4a, Tpk1, Trib3, Trio, Trip13, Trit1, Trp53rkb, Trpm6, Trpm7, Ttbk1, Ttbk2,
Ttf2, Ttk, Ttll9, Ttn, Twnk, Txk, Tyk2, Tyro3, Uck1, Uck2, Uckl1, Ulk1, Ulk2, Ulk3, Upf1, Vars1, Vars2, Vps4b, Vrk1, Vrk2, Vrk3, Vwa8, Wars1, Wars2, Wee1,
Wee2, Wnk2, Wnk3, Wrn, Wrnip1, Xrcc2, Xrcc3, Yars1, Yars2, Yes1, Yme1l1, Ythdc2, Zranb3

Genes annotated directly: enables, IEA; ISO (123):
- Aars1 (alanyl-tRNA synthetase 1)
- Abca1 (ATP-binding cassette, sub-family A member 1)
- Abcb1a (ATP-binding cassette, sub-family B member 1A)
- Abcb1b (ATP-binding cassette, sub-family B member 1B)
- Abcb9 (ATP-binding cassette, sub-family B member 9)
- Abcc6 (ATP-binding cassette, sub-family C member 6)
- Abcg1 (ATP binding cassette subfamily G member 1)
- Actc1 (actin, alpha, cardiac muscle 1)
- Acvr1 (activin A receptor, type 1)
- Acvr1b (activin A receptor, type 1B)
- Acvr1c (activin A receptor, type IC)
- Acvrl1 (activin A receptor, type II-like 1)
- Akt1 (Akt serine/threonine kinase 1)
- Akt2 (Akt serine/threonine kinase 2)
- Akt3 (Akt serine/threonine kinase 3)
- Atad3a (ATPase family, AAA domain containing 3A)
- Atp1a1 (ATPase, Na+/K+ transporting, alpha 1 polypeptide)
- Atp1a2 (ATPase, Na+/K+ transporting, alpha 2 polypeptide)
- Atp2a2 (ATPase, Ca++ transporting, cardiac muscle, slow twitch 2)
- Atp5f1b (ATP synthase F1 subunit beta)
- Bmpr1a (bone morphogenetic protein receptor, type 1A)
- Bmpr1b (bone morphogenetic protein receptor, type 1B)
- Brsk2 (BR serine/threonine kinase 2)
- Cad (carbamoyl-phosphate synthetase 2, aspartate transcarbamylase, and dihydroorotase)
- Cars1 (cysteinyl-tRNA synthetase 1)
- Cdc42bpa (CDC42 binding protein kinase alpha)
- Cdk11b (cyclin dependent kinase 11B)
- Cdk6 (cyclin dependent kinase 6)
- Cdkl5 (cyclin dependent kinase like 5)
- Cps1 (carbamoyl-phosphate synthetase 1)
- Csnk1a1 (casein kinase 1, alpha 1)
- Dck (deoxycytidine kinase)
- Dhx9 (DExH-box helicase 9)
- Dtymk (deoxythymidylate kinase)
- Eif4a3 (eukaryotic translation initiation factor 4A3)
- Eif4a3l1 (eukaryotic translation initiation factor 4A3 like 1)
- Eif4a3l2 (eukaryotic translation initiation factor 4A3 like 2)
- Epha10 (Eph receptor A10)
- Ercc6 (excision repair cross-complementing rodent repair deficiency, complementation group 6)
- Flt1 (FMS-like tyrosine kinase 1)
- Galk1 (galactokinase 1)
- Gsk3b (glycogen synthase kinase 3 beta)
- Hacl1 (2-hydroxyacyl-CoA lyase 1)
- Hk1 (hexokinase 1)
- Hk2 (hexokinase 2)
- Hspa1a (heat shock protein family A (Hsp70) member 1A)
- Hspa1b (heat shock protein family A (Hsp70) member 1B)
- Hspa5 (heat shock protein family A (Hsp70) member 5)
- Hspa8 (heat shock protein family A (Hsp70) member 8)
- Ikbkb (inhibitor of kappaB kinase beta)
- Insr (insulin receptor)
- Kars1 (lysyl-tRNA synthetase 1)
- Lonp1 (lon peptidase 1, mitochondrial)
- Map2k1 (mitogen-activated protein kinase kinase 1)
- Map2k2 (mitogen-activated protein kinase kinase 2)
- Map2k5 (mitogen-activated protein kinase kinase 5)
- Map2k7 (mitogen-activated protein kinase kinase 7)
- Map3k11 (mitogen-activated protein kinase kinase kinase 11)
- Map3k6 (mitogen-activated protein kinase kinase kinase 6)
- Map3k7 (mitogen-activated protein kinase kinase kinase 7)
- Mapk1 (mitogen-activated protein kinase 1)
- Mapk10 (mitogen-activated protein kinase 10)
- Mapk11 (mitogen-activated protein kinase 11)
- Mapk12 (mitogen-activated protein kinase 12)
- Mapk13 (mitogen-activated protein kinase 13)
- Mapk14 (mitogen-activated protein kinase 14)
- Mapk3 (mitogen-activated protein kinase 3)
- Mapk7 (mitogen-activated protein kinase 7)
- Mapk9 (mitogen-activated protein kinase 9)
- Mat1a (methionine adenosyltransferase 1A)
- Mat2a (methionine adenosyltransferase 2A)
- Mthfd1l (methylenetetrahydrofolate dehydrogenase (NADP+ dependent) 1-like)
- Myh10 (myosin, heavy polypeptide 10, non-muscle)
- Myh6 (myosin, heavy polypeptide 6, cardiac muscle, alpha)
- Myh7 (myosin, heavy polypeptide 7, cardiac muscle, beta)
- Myh8 (myosin, heavy polypeptide 8, skeletal muscle, perinatal)
- Myh9 (myosin, heavy polypeptide 9, non-muscle)
- Myo5a (myosin VA)
- Myo7a (myosin VIIA)
- Ola1 (Obg-like ATPase 1)
- P2rx1 (purinergic receptor P2X, ligand-gated ion channel, 1)
- P2rx2 (purinergic receptor P2X, ligand-gated ion channel, 2)
- P2rx4 (purinergic receptor P2X, ligand-gated ion channel 4)
- P2rx5 (purinergic receptor P2X, ligand-gated ion channel, 5)
- Pdk3 (pyruvate dehydrogenase kinase, isoenzyme 3)
- Pdxk (pyridoxal (pyridoxine, vitamin B6) kinase)
- Pex1 (peroxisomal biogenesis factor 1)
- Pex6 (peroxisomal biogenesis factor 6)
- Pfkfb1 (6-phosphofructo-2-kinase/fructose-2,6-biphosphatase 1)
- Pfkl (phosphofructokinase, liver, B-type)
- Pfkm (phosphofructokinase, muscle)
- Pfkp (phosphofructokinase, platelet)
- Phkg1 (phosphorylase kinase gamma 1)
- Phkg2 (phosphorylase kinase, gamma 2 (testis))
- Pif1 (PIF1 5'-to-3' DNA helicase)
- Plk1 (polo like kinase 1)
- Pmvk (phosphomevalonate kinase)
- Prkaa1 (protein kinase, AMP-activated, alpha 1 catalytic subunit)
- Prkaa2 (protein kinase, AMP-activated, alpha 2 catalytic subunit)
- Pygl (liver glycogen phosphorylase)
- Raf1 (Raf1 proto-oncogene, serine/threonine kinase)
- Rars1 (arginyl-tRNA synthetase 1)
- Rps6kb1 (ribosomal protein S6 kinase B1)
- Rps6kb2 (ribosomal protein S6 kinase B2)
- Smarca5 (SNF2 related chromatin remodeling ATPase 5)
- Sphk1 (sphingosine kinase 1)
- Stk4 (serine/threonine kinase 4)
- Syn3 (synapsin III)
- Taok2 (TAO kinase 2)
- Tap1 (transporter 1, ATP-binding cassette, sub-family B (MDR/TAP))
- Tap2 (transporter 2, ATP-binding cassette, sub-family B (MDR/TAP))
- Tars1 (threonyl-tRNA synthetase 1)
- Tdg (thymine DNA glycosylase)
- Tgfbr1 (transforming growth factor, beta receptor I)
- Thg1l (tRNA-histidine guanylyltransferase 1-like (S. cerevisiae))
- Top1 (topoisomerase (DNA) I)
- Top2a (topoisomerase (DNA) II alpha)
- Twf1 (twinfilin actin binding protein 1)
- Uba2 (ubiquitin-like modifier activating enzyme 2)
- Uhmk1 (U2AF homology motif (UHM) kinase 1)
- Ulk4 (unc-51-like kinase 4)
- Vps4a (vacuolar protein sorting 4A)
- Wnk1 (WNK lysine deficient protein kinase 1)

Genes annotated directly: enables, IEA; ISS; ISO (55):
- Abca2 (ATP-binding cassette, sub-family A member 2)
- Abcb8 (ATP-binding cassette, sub-family B member 8)
- Atp2a1 (ATPase, Ca++ transporting, cardiac muscle, fast twitch 1)
- Atp2b2 (ATPase, Ca++ transporting, plasma membrane 2)
- Atp2c1 (ATPase, Ca++-sequestering)
- Atp7a (ATPase, copper transporting, alpha polypeptide)
- Atp7b (ATPase, copper transporting, beta polypeptide)
- Blm (Bloom syndrome, RecQ like helicase)
- Cdc42bpg (CDC42 binding protein kinase gamma)
- Chd8 (chromodomain helicase DNA binding protein 8)
- Cilk1 (ciliogenesis associated kinase 1)
- Dmpk (dystrophia myotonica-protein kinase)
- Dyrk2 (dual-specificity tyrosine phosphorylation regulated kinase 2)
- Ephb6 (Eph receptor B6)
- Ern1 (endoplasmic reticulum to nucleus signalling 1)
- Ern2 (endoplasmic reticulum to nucleus signalling 2)
- Gck (glucokinase)
- Gss (glutathione synthetase)
- Hars1 (histidyl-tRNA synthetase 1)
- Ighmbp2 (immunoglobulin mu DNA binding protein 2)
- Ilk (integrin linked kinase)
- Lats1 (large tumor suppressor)
- Lats2 (large tumor suppressor 2)
- Map3k5 (mitogen-activated protein kinase kinase kinase 5)
- Map4k2 (mitogen-activated protein kinase kinase kinase kinase 2)
- Map4k3 (mitogen-activated protein kinase kinase kinase kinase 3)
- Map4k5 (mitogen-activated protein kinase kinase kinase kinase 5)
- Mark1 (MAP/microtubule affinity regulating kinase 1)
- Mark2 (MAP/microtubule affinity regulating kinase 2)
- Mtrex (Mtr4 exosome RNA helicase)
- Mvk (mevalonate kinase)
- Myo18a (myosin XVIIIA)
- Myo1b (myosin IB)
- Nek11 (NIMA (never in mitosis gene a)-related expressed kinase 11)
- Nek6 (NIMA (never in mitosis gene a)-related expressed kinase 6)
- Nim1k (NIM1 serine/threonine protein kinase)
- Nuak2 (NUAK family, SNF1-like kinase, 2)
- Nvl (nuclear VCP-like)
- Oxsr1 (oxidative-stress responsive 1)
- P2rx3 (purinergic receptor P2X, ligand-gated ion channel, 3)
- Pank3 (pantothenate kinase 3)
- Rps6ka4 (ribosomal protein S6 kinase A4)
- Sik3 (SIK family kinase 3)
- Snrk (SNF related kinase)
- Stk11 (serine/threonine kinase 11)
- Stk17b (serine/threonine kinase 17b (apoptosis-inducing))
- Stk26 (serine/threonine kinase 26)
- Stk3 (serine/threonine kinase 3)
- Stk38 (serine/threonine kinase 38)
- Stk38l (serine/threonine kinase 38 like)
- Tlk1 (tousled-like kinase 1)
- Tlk2 (tousled-like kinase 2 (Arabidopsis))
- Tssk1 (testis-specific serine kinase 1)
- Tssk4 (testis-specific serine kinase 4)
- Tssk6 (testis-specific serine kinase 6)

Genes annotated directly: enables, ISO (21):
Nlrp1b, Glul, Mthfsl, Itpr1, Eif4g1, Morc2b, Enpp1, Khk, Mthfs, Chka, Pebp1, Renbp, Prkag2, P2ry2, Npm1, Kcnj1, Pdk1, Elp1, P2ry4, Agap2, Prps1l3

Genes annotated directly: enables, IEA; ISS (9):
- Cdc42bpb (CDC42 binding protein kinase beta)
- Dhx36 (DEAH-box helicase 36)
- Dmc1 (DNA meiotic recombinase 1)
- Hspa4l (heat shock protein 4 like)
- Mast1 (microtubule associated serine/threonine kinase 1)
- Tssk2 (testis-specific serine kinase 2)
- Tssk3 (testis-specific serine kinase 3)
- Tssk5 (testis-specific serine kinase 5)
- Wnk4 (WNK lysine deficient protein kinase 4)

Genes annotated directly: enables, ISS; IEA; ISO (16):
Caprin1 Cdc123 Eif2b2 Ficd Hnrnpu Itpr3 Mtpap Nlrc4 Nt5c2 Oas2 Oas3 Pi4k2a Pip4k2b Ptpa Rhobtb3 Rictor

Genes annotated directly: enables, ISO; IEA (5):
Kcnj8, N4bp2, H1f4, Pdk2, Pdk4

Genes annotated directly: enables, IEA; IBA (9):
Trap1, Abce1, Abcd2, Ak6, Rrm1, Abcf3, Abcf2, Abcd4, Hsp90b1

Genes annotated directly: enables, ISS; ISO (13):
- Naip2 (NLR family, apoptosis inhibitory protein 2)
- Naip6 (NLR family, apoptosis inhibitory protein 6)
- Slc12a4 (solute carrier family 12, member 4)
- Ppip5k2 (diphosphoinositol pentakisphosphate kinase 2)
- Nlrp3 (NLR family, pyrin domain containing 3)
- Ide (insulin degrading enzyme)
- Trpv1 (transient receptor potential cation channel, subfamily V, member 1)
- Prps1 (phosphoribosyl pyrophosphate synthetase 1)
- Nlrp1a (NLR family, pyrin domain containing 1A)
- Naip1 (NLR family, apoptosis inhibitory protein 1)
- Prps2 (phosphoribosyl pyrophosphate synthetase 2)
- Morc2a (microrchidia 2A)
- Naip7 (NLR family, apoptosis inhibitory protein 7)

Genes annotated directly: enables, IEA; ISS; IBA; ISO (5):
Abcd1, Rtel1, Hsp90aa1, Abcd3, Abcf1

Shown not to apply (8):
- Ptk7 (PTK7 protein tyrosine kinase 7): enables, IC PMID:15019986; ISS
- Nrbp1 (nuclear receptor binding protein 1): enables, IDA PMID:12176995
- Ryk (receptor-like tyrosine kinase): enables, ISS
- Tbck (TBC1 domain containing kinase): enables, NAS PMID:15289607
- Ror1 (receptor tyrosine kinase-like orphan receptor 1): enables, ISS
- Trib1 (tribbles pseudokinase 1): enables, TAS PMID:20410507
- Peak1 (pseudopodium-enriched atypical kinase 1): enables, ISS
- Prag1 (PEAK1 related kinase activating pseudokinase 1): enables, ISS

Complexes and other annotated entities (57):
- AMPK complex, alpha2-beta1-gamma2 variant: enables, ISS
- Exon junction core complex, Magohb variant: enables, ISS
- AMPK complex, alpha2-beta2-gamma2 variant: enables, ISS
- MBD3/NuRD nucleosome remodeling and deacetylase complex: enables, NAS PMID:9790534
- Brain-specific SWI/SNF ATP-dependent chromatin remodeling complex, ARID1B-SMARCA4 variant: enables, NAS PMID:10078207
- Neural progenitor-specific SWI/SNF ATP-dependent chromatin remodeling complex, ARID1B-SMARCA4 variant: enables, NAS PMID:10078207
- Muscle cell-specific SWI/SNF ATP-dependent chromatin remodeling complex, ACTL6A-ARID1B-SMARCA2 variant: enables, NAS PMID:10078207
- Neural progenitor-specific SWI/SNF ATP-dependent chromatin remodeling complex, ARID1A-SMARCA4 variant: enables, NAS PMID:10078207
- Polybromo-associated SWI/SNF ATP-dependent chromatin remodeling complex, ACTL6A variant: enables, NAS PMID:10078207
- WICH chromatin remodelling complex: enables, IDA PMID:11980720
- Polybromo-associated SWI/SNF ATP-dependent chromatin remodeling complex, ACTL6B variant: enables, NAS PMID:10078207
- TGF-beta-2-TGFR complex: enables, ISS
- Muscle cell-specific SWI/SNF ATP-dependent chromatin remodeling complex, ACTL6A-ARID1A-SMARCA2 variant: enables, NAS PMID:10078207
- SWI/SNF ATP-dependent chromatin remodeling complex, ACTL6A-ARID1A-SMARCA4 variant: enables, NAS PMID:10078207
- Neural progenitor-specific SWI/SNF ATP-dependent chromatin remodeling complex, ARID1B-SMARCA2 variant: enables, NAS PMID:10078207
- SWI/SNF ATP-dependent chromatin remodeling complex, ACTL6A-ARID1B-SMARCA2 variant: enables, NAS PMID:10078207
- SWI/SNF ATP-dependent chromatin remodeling complex, ACTL6A-ARID1B-SMARCA4 variant: enables, NAS PMID:10078207
- GBAF (SWI/SNF) ATP-dependent chromatin remodeling complex, ACTL6A-BICRAL-SMARCA4 variant: enables, NAS PMID:29374058
- Neuron-specific SWI/SNF ATP-dependent chromatin remodeling complex, ARID1A-SMARCA2 variant: enables, NAS PMID:10078207
- MRN double-strand break repair complex: enables, NAS PMID:31147924
- Muscle cell-specific SWI/SNF ATP-dependent chromatin remodeling complex, ACTL6B-ARID1B-SMARCA4 variant: enables, NAS PMID:10078207
- Neuron-specific SWI/SNF ATP-dependent chromatin remodeling complex, ARID1A-SMARCA4 variant: enables, NAS PMID:10078207
- Embryonic stem cell-specific SWI/SNF ATP-dependent chromatin remodeling complex: enables, NAS PMID:10078207
- GBAF (SWI/SNF) ATP-dependent chromatin remodeling complex, ACTL6B-BICRAL-SMARCA2 variant: enables, NAS PMID:29374058
- Muscle cell-specific SWI/SNF ATP-dependent chromatin remodeling complex, ACTL6B-ARID1A-SMARCA4 variant: enables, NAS PMID:10078207
- AMPK complex, alpha1-beta2-gamma3 variant: enables, ISS
- Neuron-specific SWI/SNF ATP-dependent chromatin remodeling complex, ARID1B-SMARCA2 variant: enables, NAS PMID:10078207
- Brain-specific SWI/SNF ATP-dependent chromatin remodeling complex, ARID1A-SMARCA4 variant: enables, NAS PMID:10078207
- SWI/SNF ATP-dependent chromatin remodeling complex, ACTL6B-ARID1B-SMARCA4 variant: enables, NAS PMID:10078207
- TGF-beta-3-TGFR complex: enables, ISS
- GBAF (SWI/SNF) ATP-dependent chromatin remodeling complex, ACTL6A-BICRA-SMARCA2 variant: enables, NAS PMID:29374058
- Ku70:Ku80 complex: enables, NAS PMID:9362500
- MBD2/NuRD nucleosome remodeling and deacetylase complex: enables, NAS PMID:9790534
- SWI/SNF ATP-dependent chromatin remodeling complex, ACTL6B-ARID1A-SMARCA2 variant: enables, NAS PMID:10078207
- Brain-specific SWI/SNF ATP-dependent chromatin remodeling complex, ARID1A-SMARCA2 variant: enables, NAS PMID:10078207
- Muscle cell-specific SWI/SNF ATP-dependent chromatin remodeling complex, ACTL6B-ARID1A-SMARCA2 variant: enables, NAS PMID:10078207
- Inward rectifying potassium channel complex, Kir6.2-SUR1: enables, ISS
- Muscle cell-specific SWI/SNF ATP-dependent chromatin remodeling complex, ACTL6B-ARID1B-SMARCA2 variant: enables, NAS PMID:10078207
- AMPK complex, alpha1-beta1-gamma2 variant: enables, ISS
- Neuron-specific SWI/SNF ATP-dependent chromatin remodeling complex, ARID1B-SMARCA4 variant: enables, NAS PMID:10078207
- SWI/SNF ATP-dependent chromatin remodeling complex, ACTL6A-ARID1A-SMARCA2 variant: enables, NAS PMID:10078207
- AMPK complex, alpha1-beta1-gamma3 variant: enables, ISS
- VPS4A/B complex: enables, NAS PMID:19278657
- Brain-specific SWI/SNF ATP-dependent chromatin remodeling complex, ARID1B-SMARCA2 variant: enables, NAS PMID:10078207
- NuA4 histone acetyltransferase complex: enables, NAS PMID:14966270
- GBAF (SWI/SNF) ATP-dependent chromatin remodeling complex, ACTL6B-BICRA-SMARCA2 variant: enables, NAS PMID:29374058
- SWI/SNF ATP-dependent chromatin remodeling complex, ACTL6B-ARID1A-SMARCA4 variant: enables, NAS PMID:10078207
- GBAF (SWI/SNF) ATP-dependent chromatin remodeling complex, ACTL6A-BICRA-SMARCA4 variant: enables, NAS PMID:29374058
- GBAF (SWI/SNF) ATP-dependent chromatin remodeling complex, ACTL6B-BICRAL-SMARCA4 variant: enables, NAS PMID:29374058
- Neural progenitor-specific SWI/SNF ATP-dependent chromatin remodeling complex, ARID1A-SMARCA2 variant: enables, NAS PMID:10078207
- Muscle cell-specific SWI/SNF ATP-dependent chromatin remodeling complex, ACTL6A-ARID1B-SMARCA4 variant: enables, NAS PMID:10078207
- AMPK complex, alpha1-beta2-gamma2 variant: enables, ISS
- GBAF (SWI/SNF) ATP-dependent chromatin remodeling complex, ACTL6B-BICRA-SMARCA4 variant: enables, NAS PMID:29374058
- Muscle cell-specific SWI/SNF ATP-dependent chromatin remodeling complex, ACTL6A-ARID1A-SMARCA4 variant: enables, NAS PMID:10078207
- AMPK complex, alpha2-beta1-gamma3 variant: enables, ISS
- GBAF (SWI/SNF) ATP-dependent chromatin remodeling complex, ACTL6A-BICRAL-SMARCA2 variant: enables, NAS PMID:29374058
- SWI/SNF ATP-dependent chromatin remodeling complex, ACTL6B-ARID1B-SMARCA2 variant: enables, NAS PMID:10078207
